Organism: Saccharomyces cerevisiae
Source: YeastCyc, ConsensusPathDB

Genes (4):
- ARO10 (phenylpyruvate decarboxylase ARO10)
- PDC1 (indolepyruvate decarboxylase 1)
- PDC5 (indolepyruvate decarboxylase 5)
- PDC6 (indolepyruvate decarboxylase 6)

Pathway: L-phenylalanine degradation II (anaerobic)
